Organism: Homo sapiens
Source: CellMarker 2.0
Tissue: Skin
Condition: Head And Neck Squamous Cell Carcinoma

Marker genes (3):
- CD27 (CD27 molecule): experiment (PMID 35418195)
- CD3: experiment (PMID 35418195)
- CD8A (CD8 subunit alpha): reported as CD8; experiment (PMID 35418195)

Cell type: Memory CD8+ T Cell, Skin, Head And Neck Squamous Cell Carcinoma
Cell Ontology: CL:0000909
Papers: PD-L1 and ICOSL discriminate human Secretory and Helper dendritic cells in cancer, allergy and autoimmunity. Nature communications 2022 (PMID 35418195)
